# Glycogen storage disease, type IX

Organism: Homo sapiens
Source: Enrichr library DisGeNET
Set type: genes associated with a disease
Resource: https://www.disgenet.org

Genes (9):
G6PC1, PHKA2, APRT, BTD, PRKAG2, PHKG2, PYGL, PHKA1, PHKB
